abnormal perineural vascular plexus morphology
Mus musculus, Mouse Genome Informatics, Mammalian Phenotype annotations of single-gene genotypes

any structural anomaly of the capillary bed that initially surrounds the relative avascular brain and spinal cord; the perineural vascular plexus (PNVP) is the precursor to the blood brain barrier formed by angioblasts which migrate away from somites and is recruited to surround the neural tube in response to VEGF; vascularization of the brain and spinal cord occurs via angiogenesis as sprouting vessels from the PNVP invade the neuroepithelium and grow inward toward the ventricular lumen

Identifier: MP:0012732
Synonyms: abnormal PNVP morphology
Parent terms: is a abnormal vascular development

Genes whose perturbation gives this phenotype (6):
- Adgra2 (adhesion G protein-coupled receptor A2): Adgra2<tm1Cjku>/Adgra2<tm1Cjku> PMID:21071672
- Eng (endoglin): Eng<tm1Dyl>/Eng<tm1Dyl> PMID:10348742
- Flt4 (FMS-like tyrosine kinase 4): Flt4<tm1Ali>/Flt4<tm1Ali> PMID:9794766
- Gne (glucosamine (UDP-N-acetyl)-2-epimerase/N-acetylmannosamine kinase): Gne<em1Lx>/Gne<em1Lx> PMID:38237079
- Pik3ca (phosphatidylinositol-4,5-bisphosphate 3-kinase catalytic subunit alpha): Pik3ca<tm1Bvan>/Pik3ca<tm1Bvan> PMID:18449193
- Zmiz1 (zinc finger, MIZ-type containing 1): Zmiz1<tm1Zsu>/Zmiz1<tm1Zsu> PMID:17967885
